microRNA set: ING4
Species: Homo sapiens
Database: miEAA, miRTarBase mature

microRNAs (32):
- hsa-miR-1296-3p
- hsa-miR-1343-5p
- hsa-miR-181d-3p
- hsa-miR-214-3p
- hsa-miR-2277-3p
- hsa-miR-3065-3p
- hsa-miR-3150a-3p
- hsa-miR-3150b-3p
- hsa-miR-3154
- hsa-miR-3175
- hsa-miR-335-5p
- hsa-miR-383-3p
- hsa-miR-4434
- hsa-miR-4481
- hsa-miR-4516
- hsa-miR-4745-5p
- hsa-miR-4784
- hsa-miR-491-5p
- hsa-miR-5187-5p
- hsa-miR-5703
- hsa-miR-650
- hsa-miR-6731-5p
- hsa-miR-6744-5p
- hsa-miR-6757-5p
- hsa-miR-6763-5p
- hsa-miR-6770-5p
- hsa-miR-6825-5p
- hsa-miR-7106-5p
- hsa-miR-7515
- hsa-miR-765
- hsa-miR-8085
- hsa-miR-939-5p
